Organism: Homo sapiens
Source: miEAA, GO Annotations indirect mature

microRNAs (12):
hsa-miR-361-5p, hsa-miR-1260b, hsa-miR-4290, hsa-miR-548n, hsa-miR-580-3p, hsa-miR-539-5p, hsa-miR-3074-3p, hsa-miR-142-3p, hsa-miR-6768-5p, hsa-miR-4255, hsa-miR-2115-3p, hsa-miR-124-3p

microRNA set: neuronal ion channel clustering (GO:0045161)
